# positive regulation of dopamine secretion

Organism: Homo sapiens
Source: miEAA, miRPathDB GO Biological process mature

microRNAs (1):
hsa-miR-448
